Gene set: r5 part of ventral lateral lemniscal nucleus
Species: Mus musculus (genes given as human orthologs)
Database: Harmonizome dataset Allen Brain Atlas Adult Mouse Brain Tissue Gene Expression Profiles
Set type: tissue
Association: gene-tissue associations by differential expression of gene across tissues
Measurement: gene expression by in situ hybridization

High expression (1556):
DHDH, BRIX1, ZSCAN21, TPD52L3, IL33R, SAMD3, FLNC, RTBDN, CDCP2, KCTD15, ERICH1, PPP1R3G, DDRGK1, B3GALT4, P2RY2, SOWAHD, HSD3B2, PWWP2B, NME6, ICAM4, POMT1, RBM46, ITGA3, FES, KATNIP,
CMAS, TMEM273, GTF3C5, TRAF1, SLC7A2, TPGS1, ZNF48, B3GNT7, PNKP, SPMIP9, UPF3B, RGL2, TOPBP1, ABCD1, DNAJC15, MOGS, TATDN1, AP4B1, CLPB, OR11H6, POPDC3, MRPL12, SGCA, NEUROG1, PPL,
GBA2, IMMP2L, PRMT2IP, CYB5D1, DPAGT1, ARHGEF18, ALKBH4, FKBP11, GMNN, ARHGAP24, SFTPD, WDR76, MRPS35, CCDC198, TSKS, QKI, BPGM, ADAM9, KAT2B, FAT1, TNNI1, SERPIND1, CD72, DNAJB8, BANK1,
CASP8, VWA8, NFATC2, GET3, ACSM5, MLANA, NUDT7, CCDC116, SEC11C, RIOX1, MVB12B, SACK1B, NSUN2, G2E3, LYSMD1, BPI, MME, GNGT2, ADAMTS4, TBC1D2, KRT13, ACSL6, OAS1, NEK5, ZNF511,
PAPPA, TMUB1, AKAP10, UPK3BL1, WDR46, VEZF1, NDUFB9, RGS6, NTMT1, PRSS37, NSUN3, TGM1, CCDC8, FARSA, CMC2, UBQLNL, HMOX1, TMEM256, PRELID3B, HFE, SUFU, PAFAH1B1, SLAIN1, HSPB2, SPTY2D1,
VAC14, NUDT1, WWC2, TRIB3, COL14A1, TMPRSS5, MT-ND3, GSTM4, CISD2, VSIG10L, TXNDC17, MRPS22, EDF1, TRAPPC2, FBP1, TSC2, CDHR3, TMEM150B, ACOXL, GOLT1A, STIM1, CEP63, MIEN1, GTF2F2, GLRA4,
LOC390937, TJAP1, ADAT2, TMEM37, NINJ2, ATP8B1, ZNF790, DLGAP5, MZT2A, RNASEH2A, FGD6, KRT25, LMO1, SMURF1, ITGA1, RFC1, DHX34, TMEM219, ITGB4, CD302, OMA1, ATP1A2, TMPRSS3, TASP1, BTF3L4,
EXOC2, CDV3, MAP7, ARHGAP35, ZMAT5, TRMT10C, SLAMF7, EIF6, RAB3IL1, SLC7A5, MPST, AGMAT, TRIM21, DUS1L, STAT1, THEM5, N4BP2, MED13L, KLHL24, CCDC22, TSLIG3C, HIP1, CFAP221, POLE3, ADAMTSL3,
NDUFB4, PFN3, ZC2HC1C, MAP3K13, OLFML2B, UGT1A3, CCL21, STK11IP, PPA1, RUNDC1, DBP, FAM89B, EXO5, BAIAP2L1, SBNO2, RHOG, MPV17L2, PLET1, RETREG1, CEP41, GALK1, ZFP91, RALGAPA2, IL17RB, EHMT2,
CUL4A, XKR6, WDR5B, RUBCN, TOB2, IL10RA, VANGL2, SCP2, GTF2A1L, STAMBPL1, KTI12, IRAK3, BRCA2, ARID5B, SYT15, USP25, SUDS3, CCRL2, EVI2A, KCNH6, PRMT3, RELB, SAMD11, MRPS21, CDK15,
PGR, PLAAT3, PIK3C2B, ANKRD11, ACER2, CPNE1, NOP9, ARRDC5, ELOF1, SLX4IP, TFB1M, CPN2, MTHFS, TRIM54, SLC2A4, ARHGAP23, EMILIN2, DDIT4L, BHLHA15, SMG9, LYPLA1, WNT8B, TOP1MT, TREM2, MMP1,
PAIP2B, MRPS2, ENOX2, RAB7B, FAABTP, CPLX4, SEC31A, AGAP1, BCL7B, CCDC126, CMTM3, ZCCHC2, VILL, LRRIQ4, C8orf33, TMEM53, TPGS2, CYP4A11, PPP1R14A, CCDC137, MPND, ADAMTSL5, BPIFB6, LDHC, AGPS,
IGF2BP3, TNFSF14, HSF2BP, KLHL15, NHSL1, EID3, CD2BP2, GFRA4, NAB2, BCS1L, PARP3, PTDSS2, CDX4, STC1, ENTPD7, GCGR, ZFAND2A, TRMT11, FBXO2, DIS3, ANKRD49, SLC51A, ADH7, UNG, PDZK1IP1,
LAIR1, RAB4B, NDE1, COX16, SIAH3, CASKIN2, LZTS2, PLBD1, CASR, SLC7A10, RXRB, NRG4, CHRNA7, ECSIT, UCKL1, GHITM, POLD1, NUTF2, THOP1, BFSP2, FAM149B1, STMN4, RABEPK, PRKCI, SMAD7,
CYP1A2, SLC28A2, BUD23, DLAT, IZUMO3, SNRPA1, MAB21L1, CUEDC2, SPATA16, MUC13, PHLDA2, DSC1, LBH, BICDL1, CDC73, ITPRIPL1, MFSD6L, SYK, STYXL1, GSDME, NFIL3, TTLL9, SAMHD1, UBA1, SLC25A12,
COQ10B, RCBTB2, AZGP1, SLC6A9, ASPRV1, CYP2U1, SH3BP1, SERPINB1, AVPI1, LUC7L, RASSF6, UFSP2, ARRDC3, NGDN, RND3, SPDYA, ANO4, TMEM125, EXOSC2, SLC2A5, WDFY1, LENG1, ZNF263, ARMCX2, MRS2,
EMC6, RNF113A, SERPINA6, CCL22, PROKR2, SCYL1, PACS2, XIRP2, LPIN3, BBS7, LIG3, LRRN4CL, OAZ2, LGSN, AKR1E2, INTS1, RARS1, ACE2, CLEC4A, EIF3B, ZNF750, RPL37, TNNI3, TMEM184B, MAPK6,
PELO, PDGFB, ERP27, CDX2, NAT1, NUAK1, ZNF296, C1GALT1C1, MTHFD2, DNAJC24, ACSS2, G0S2, OCM, TMEM207, XKR9, MRPS5, RCAN2, RAB13, TSLIG3A, TMEM234, DCDC2, DOCK6, GLE1, NDC80, ELOVL5,
MVK, IFT172, ZFAND5, STON1, RAB22A, CD14, SHROOM1, TMEM231, TRMT5, PROSER1, CCDC85B, FASTK, RANBP17, HOXB9, GNAT1, LCOR, EAF2, ZNF276, GPR108, CREB3L3, ZBED3, PHF23, CMC1, CDC5L, ANK1,
ARL14EPL, PARVG, FANCC, PFN2, MARCHF2, FOXD4, KGD4, MED18, PRR5L, LETMD1, CEP250, ANGEL2, ZNF775, IGSF3, MAPKAP1, SLC16A10, MARCHF10, CDS1, BSG, CFB, RAB31, SART3, VCPKMT, METAP1D, ZNF2,
TEPSIN, KLB, SNX20, AFM, HLA-A, HSD17B2, CYP27A1, KIFC1, RCCD1, TALDO1, CCDC81, MARCHF1, PCGF6, GSTM3, CD4, S100A5, SHISAL2B, RPUSD1, AGR2, LRP3, LRAT, LSM2, EIF2B4, GLTP, TMA16,
TARS2, FCGR2A, CKM, STARD9, FAM199X, ATP1B3, TRIM26, RASL10A, ATP5PF, VAMP7, FN3K, NUBP1, CAVIN2, DNAI7, INTS9, SLC38A1, GABARAP, ADAT1, MANBAL, MGARP, SPACA7, IKBKB, TRIM68, CALML5, ABCC12,
ASPN, LAMA3, PEMT, TNFRSF17, PARD3B, FBXL18, COL7A1, CYP1B1, ANKH, CREM, P2RX3, TMEM50B, NFX1, TSC22D4, CDK2AP1, EFEMP2, P3H4, RASSF2, UBQLN1, PRR5, PGLYRP2, GPN3, SLC33A2, TMEM242, VEGFB,
PUM1, GLB1L, MAFB, CCL28, CNGA2, CD200R1, TREX1, MEP1A, ALKBH6, INO80D, MMP11, CTSB, COL13A1, ADGRG7, DLX1, ADM, VPS53, HMOX2, STK24, PFDN2, NOD1, EVA1A, HSD17B13, ZNF800, NUP42,
ASPHD2, STX6, MUC6, UNC119, TMIGD1, SOCS5, CPVL, ABHD11, MCEE, PGAP6, BCKDK, EMG1, EIF5B, SIGMAR1, PACSIN2, GTF2A2, SLC25A42, LSM4, PRAM1, NUF2, EP300, JADE1, WSCD1, TBX6, TMEM174,
FLT3, PTPMT1, SLC38A7, ALS2CL, MAPRE1, BCAN, PDCD11, FHL5, OR6F1, FANCE, VMO1, PHF1, GPR84, ANKMY2, TGFB3, GDF7, ARHGAP22, NCK1, MOB1B, BCL2L10, HOXD9, TCIM, EBP, CPD, VSX1,
MTRR, CNTD1, VTA1, ABT1, ZNRF2, COPE, SERPINA12, COQ7, ALKBH5, MACROD1, MATN1, SERTAD2, BTC, DIAPH3, CCL19, ABCA12, PKMYT1, VARS1, CEP290, MSL2, ANKRD42, BHLHA9, AQP9, SRA1, GCLC,
SNU13, FGFR4, NUP214, ERBB2, LRBA, AGPAT5, PRSS23, CHPT1, PPP4C, RBM18, TRDN, COL9A1, HYAL3, CYP2E1, LMAN2, NR6A1, CAV1, SMPD2, CRP, NAA15, SORCS3, EMCN, BST1, PLCH2, CD22,
COLEC10, RHEBL1, RNF13, ANKRD33, TTN, YTHDF1, MOSPD1, BBLN, NTF4, NFASC, AEN, FTSJ1, USP6NL, UBE2F, CLPSL2, BLMH, PRDM4, NOL12, DEPP1, CXXC5, TMEM80, GRP, MFAP5, PAN3, AIF1L,
OCA2, ZGRF1, GZMH, RNF151, USP43, BAMBI, OMD, UAP1, SH3BGRL, RPS13, CDC42EP1, SHH, CA2, GCNT1, TXNDC9, IL36A, TIGD3, TMEM218, MTIF3, EIF3I, MSLN, S100B, COMMD5, PRR14L, METRNL,
TMEM143, OR56A4, FCRLA, DDIAS, ABHD3, ARRDC1, C2orf76, PNPLA2, ASB13, THRSP, SMIM8, TCF3, PRRG2, SLC19A3, FZD9, PEX6, MTO1, BEND5, COX10, PIGG, APOBEC2, TMEM147, HINFP, KLF8, CRYGN,
CERS6, NUP210L, BTBD1, TFPI, RAP1GAP2, SLC9B1, BORA, NDUFAB1, FBRS, PARD6G, GYS1, UBE2M, PPP1R9B, ZDHHC19, TUT4, GLYR1, OR51I1, PUM3, VPS37C, ENO3, NAPRT, CACNG5, HOXC10, MS4A5, ISG15,
DVL2, CYP51A1, TK1, CBX3, CDKN2D, YTHDF2, WDR18, HAT1, TMCO6, GPAA1, CCS, AKT1S1, FGF9, POLR2C, RBCK1, ODF4, PLIN3, MDFIC, FAM162A, NAA10, PMP22, COL4A4, SPSB2, DUSP23, DET1,
MYH4, RAB8A, TRNP1, CASTOR1, REEP4, MFAP3L, DBT, CARNS1, SLC20A1, SLC9A8, ISG20, COPS7B, ELMOD1, ORC1, LAMTOR1, MTRES1, C1QTNF5, GK2, LAMB3, FBXL4, EIF2AK3, ORC5, APOBEC4, BTK, DMRT1,
PSCA, IRF9, BCL2L13, PLIN4, GALR2, ADGRF4, TLR6, DAZAP2, ZFP1, OSBPL6, FARS2, ASPNAT, CIDEA, PRAP1, CXCL2, SOX10, TRAK1, AKAP14, ARMH3, CSNK2B, GPT, HOXC13, PHTF1, APPBP2, BLVRA,
GLI3, KHK, CANT1, NCOA2, WHRN, YWHAQ, SYPL1, MRPL39, WNT10B, CARHSP1, CNN1, CABP4, TICRR, TAP1, IDNK, MCPH1, AGAP3, SNX11, RSBN1L, TUBB4A, ATXN7L2, TNFRSF14, HUS1B, PPARGC1B, SLC25A5,
RFK, SPP1, PFKFB2, ACTG2, SLAMF9, TEX30, KCNA10, ENKD1, KATNBL1, SIMC1, ATG10, CDKAL1, NMUR2, PRUNE2, PADI2, TAS2R1, DMTF1, RNF144B, CHCHD10, ETFRF1, TMEM140, TCF15, NELFE, TULP4, MSANTD3,
OGFOD3, ABHD4, CPA1, CPT1B, CHAD, COPS7A, GSTA3, FOXL1, CACNG7, AMPD3, OGG1, RAPGEF3, EMILIN3, PAFAH2, STAT3, CUL5, NDUFV3, ACTA2, WEE2, TAF13, ZWILCH, EHD4, BCL9L, TCF7L1, PROC,
SLC27A4, GPR176, LGI2, GPRC5B, IL18RAP, RWDD2B, SF3A1, RGS1, SYT2, BRMS1L, MCRS1, GRK4, FABP12, ADGRG2, TMED1, TUBA3E, CACNA2D4, ZNF592, MVP, TUSC2, CHD6, ATG7, CLN3, ATP2A2, ZDHHC3,
TSFM, GPR143, DNAJC18, CKAP5, TPMT, NT5C3A, EML4, TMEM120A, KLC1, MAP3K11, SMS, RASGRP4, UBE2V1, APLNR, NDRG1, BCAT1, CCT6A, MMP20, H1-3, PPM1K, IAPP, NCS1, TSSK4, PEX16, TMEM14C,
GFI1B, CAVIN1, GNMT, MCM5, OR52B4, PLP2, RIMS1, LAP3, SPON1, MMP19, GSDMD, POU2AF2, PVALB, REEP6, TMLHE, POLG, HAUS8, FNDC7, MMP13, ZHX2, TBC1D31, INSL5, SORT1, STARD5, BMP6,
APOH, SLC45A3, ZNF449, DAAM2, ITIH5, FRYL, AP1M2, ENDOD1, MRPS18B, CGRRF1, ITPK1, DDHD1, EFCAB7, DDX27, C10orf88, TTC36, BMP15, SPTLC1, LOC100505767, S100A14, SNTB2, PRKAB1, KDF1, NFKBIE, THUMPD1,
IFNG, LY6G6D, GPR75, EPHB2, ACTC1, LIMK2, GPSM1, SLBP, CD226, SNPH, RPS6KA6, EPC2, CERK, CMTM5, DCBLD1, MEPCE, CD93, IL1RN, MEIG1, FAM168B, SIRT3, SLC11A2, TUBG2, CREB3L1, TIPIN,
ADH1C, CA14, MROH1, NFYC, UBLCP1, GLIS1, PICALM, LBR, CADPS, GOT1, POLD2, VWF, MYPN, SGSM3, CCAR1, GPR37L1, MYC, IL2RA, SLC45A4, RPP30, BET1, TMEM229A, HES6, GPR137, ZNF777,
NDUFAF1, COXFA4, UBR7, TBC1D10B, ZCWPW2, TRNT1, ACVRL1, PPP4R1, LLPH, TMEM38B, EPS15L1, CTCF, TOMM20, TARS1, QDPR, METTL14, KLK8, WDR31, PAX7, OR13C8, ASPA, CARF, DNAAF5, ENTPD3, HOMER3,
SNX27, MRPL36, MYRF, C1orf35, P2RY10, COA8, CGNL1, ETAA1, USP21, A4GNT, RBM17, ARHGEF2, HHAT, ITPRIP, PTK6, HDDC2, PLSCR1, ACCS, CD48, RHBDF2, ZC3H11D, SLC9A1, PROP1, HAUS1, APBB1,
IDH3B, RNMT, SASS6, RABEP2, LMBR1L, DBX1, TAOK3, DIABLO, DDB2, SRPRA, LRFN3, GRAMD1B, PTGES3, STMN3, AQP4, KLF11, GMDS, NDUFS6, IWS1, GEM, PIK3R3, FA2H, THEM6, TAF12, LOC81691,
SLC4A2, CD79B, CD74, SLCO1A2, ZSCAN30, TLCD2, BBS1, LIPM, KCNH2, ASB12, MELTF, ENTR1, FLT4, NHP2, CCR3, GLUL, HSPB7, BTN1A1, EI24, CCR9, KCNH5, SFRP2, ATP5PD, SLC7A14, EHD1,
CTDSPL2, MS4A7, GUCD1, TNFRSF21, SEZ6L2, CDC20, JUN, MED31, GIMAP8, LCMT1, IFT43, MTHFD1L, GLS2, ZDHHC13, PTPN22, RPAP1, SYNCRIP, FASLG, CPA4, CORO1C, DGKK, PTGDR2, SPX, SSPN, ZBTB25,
VWA5B1, APOC4, INHBB, RGS10, ADCY7, STAP2, AMACR, PDCD1, N4BP2L2, TRIM39, AKNA, ICAM1, TFDP1, CA1, EVC2, MYLIP, PIGO, JAM2, JAKMIP2, NEURL2, FANK1, FOXA3, LIN28B, NUMB, LY9,
S100A1, PRPF8, LCK, RECQL, HEBP1, LIAS, YBX2, SDC4, MOCS3, RAD21, CSNK1E, AP3S1, TREH, DARS1, RPL35A, RETSAT, PCYT2, RGS19, SYCN, CUL3, COL22A1, OR52H1, DCP2, S100A16, LSM3,
EPB41L5, MBD3L1, TEX264, TNN, IGFALS, HEXIM2, ETS1, ATP5IF1, SLC29A3, NT5C1B, TMT1B, RWDD4, RRP12, RSAD1, NFATC1, ZDHHC9, DOCK9, SKP1, ANKRD27, EP400, SMIM1, WDR41, KNSTRN, CYCS, ADORA3,
ILKAP, HOOK2, ARL3, WNK1, ZMPSTE24, LAMC3, ZNF474, VEPH1, MFSD8, OC90, ATPSCKMT, NOC3L, ANAPC13, ARHGAP10, OR13G1, PGGHG, PPM1L, KASH5, PGAP4, CFAP107, RABGEF1, ATP6V1E1, MYO1G, CLUH, SERINC3,
LITAF, ISCA1, YIPF4, ZNF250, ZSCAN22, MPC2, CBLIF, GPR65, GSN, SLC4A9, ACACB, KIAA1614, DDI2, BPIFA2, OCEL1, HTRA4, A3GALT2, CSRNP1, PTGDS, SP7, RRAS, IL1A, TM2D1, ACBD3, SLC35C1,
SETD7, CYTH1, PFAS, TRIP4, C3orf62, HTRA1, NFE2, IMPA2, SDR39U1, B3GNT4, FBXO44, SDCBP2, ALOX5AP, RPS6KB1, KLC2, ASPDH, PLA2G15, CDC50B, ADAM23, SUGT1, HUNK, STAP1, MYL6B, ARF5, ATOX1,
SLC38A2, ASGR2, WDR72, TIMM10B, SLC26A6, IFNGR1, ADAMDEC1, ODF2L, PIPOX, IGDCC3, ZC3HAV1L, IGSF6, RELA, RABL3, FRMD4B, FBXO32, ATP6V1F, TREX2, PSAT1, KCNQ1, NUDT9, PRDM2, MLXIP, CCDC70, EXOSC3,
SLC7A6, DUOXA2, TSPAN9, DHRS11, COX15, HDAC9, ETFDH, NUDT4, KCNRG, CCDC77, CALU, BEND3, IP6K3, IRGC, SYT13, MBP, STK10, SIRT5, BUB1, RPRD2, TRAF3, MRFAP1, ABCB4, IGF1, DCPH1,
FIBP, DNAJB11, IDH3G, ZC3H8, SLC25A3, DGAT1, HES7, TTYH2, TLL2, ELAVL3, PHLPP1, TATDN2, SALL2, NOL3, DTYMK, FGFBP3, CSPG4, LAMP5, TXNRD2, TMPRSS15, ENPP6, DOK3, HIKESHI, CBX2, CBR1,
CSHL1, ATP5PO, TMCO4, GMPR, ENG, DMAP1, SEMA7A, CD8B, CST7, SLC2A1, GPC6, FSTL1, NEUROD4, PARP14, OR7A17, FOLR1, NTF3, TSEN2, HAPSTR1, LRIF1, ADIPOR2, PIGQ, ALDH1L2, GPR39, LRRC52,
PTGR1, CCDC186, BZW2, MS4A2, AGXT2, NDUFB10, IL7, CFAP161, ANGEL1, SNIP1, DTWD2, RNASE4, OMG, RTN4, CIAO1, PELI2, EDDM3B, DOCK8, CCDC32, HCN2, HTRA3, ADGRA3, SLCO4A1, STEAP4, PLD2,
METTL21A, MAPK8IP2, NXNL2, MAGEA11, PDC, KLF12, PAQR4, FLVCR2, SLC18A1, MAP1B, PTCD2, MFSD6, MCUB, GFAP, RPL28, MRPL45, ZNF251, ASB9, OPA1, ZBTB24, DENND5A, GIT1, TP53BP2, STK31, HAPLN4,
ESCO2, NEUROD2, DNPEP, CLK2, GFY, UCP2, IL21, F2, VWA1, ROMO1, MPC1, TOP1, TRMT6, FAM178B, MAN2A1, ARFGEF1, TCF19, TP53, DMRT3, TMEM63A, MRPL20, IGF2BP1, CDH5, KLK3, ESPL1,
SPRYD7, CXCL13, TIMM9, AKT1, NDUFV2, DPM3

Low expression (79):
- TMTC3 (transmembrane O-mannosyltransferase targeting cadherins 3)
- KDM2A (lysine demethylase 2A)
- CCDC90B (coiled-coil domain containing 90B)
- KLF6 (KLF transcription factor 6)
- BRD2 (bromodomain containing 2)
- PDCD4 (programmed cell death 4)
- DPY19L3 (dpy-19 like C-mannosyltransferase 3)
- FAP (fibroblast activation protein alpha)
- SUCO (SUN domain containing ossification factor)
- RCVRN (recoverin)
- SPHK2 (sphingosine kinase 2)
- ZNF668 (zinc finger protein 668)
- RILPL2 (Rab interacting lysosomal protein like 2)
- COG3 (component of oligomeric golgi complex 3)
- KMT5B (lysine methyltransferase 5B)
- NHLRC2 (NHL repeat containing 2)
- PRPF38B (pre-mRNA processing factor 38B)
- FAM53C (family with sequence similarity 53 member C)
- CHCHD4 (coiled-coil-helix-coiled-coil-helix domain containing 4)
- DDX6 (DEAD-box helicase 6)
- GARIN1B (golgi associated RAB2 interactor 1B)
- GIPR (gastric inhibitory polypeptide receptor)
- ADAMTSL1 (ADAMTS like 1)
- NT5M (5',3'-nucleotidase, mitochondrial)
- ESR2 (estrogen receptor 2)
- ADAM18 (ADAM metallopeptidase domain 18)
- CSNK2A2 (casein kinase 2 alpha 2)
- LYPD5 (LY6/PLAUR domain containing 5)
- CYLD (CYLD lysine 63 deubiquitinase)
- KAT2A (lysine acetyltransferase 2A)
- ITCH (itchy E3 ubiquitin protein ligase)
- OTOF (otoferlin)
- MPPED2 (metallophosphoesterase domain containing 2)
- SLC5A6 (solute carrier family 5 member 6)
- CTRB2 (chymotrypsinogen B2)
- DXO (decapping exoribonuclease)
- GAS2L1 (growth arrest specific 2 like 1)
- DNM1 (dynamin 1)
- SSR4 (signal sequence receptor subunit 4)
- AP3M2 (adaptor related protein complex 3 subunit mu 2)
- KYNU (kynureninase)
- PRSS57 (serine protease 57)
- ZMYM3 (zinc finger MYM-type containing 3)
- FBXL19 (F-box and leucine rich repeat protein 19)
- SH2D7 (SH2 domain containing 7)
- DEUP1 (deuterosome assembly protein 1)
- OSR2 (odd-skipped related transciption factor 2)
- NUS1 (NUS1 dehydrodolichyl diphosphate synthase subunit)
- BRCC3 (BRCA1/BRCA2-containing complex subunit 3)
- SMAGP (small cell adhesion glycoprotein)
- UHRF2 (ubiquitin like with PHD and ring finger domains 2)
- MPDZ (multiple PDZ domain crumbs cell polarity complex component)
- ACKR2 (atypical chemokine receptor 2)
- TMEM82 (transmembrane protein 82)
- DDOST (dolichyl-diphosphooligosaccharide--protein glycosyltransferase non-catalytic subunit)
- CLCN1 (chloride voltage-gated channel 1)
- H2AC15 (H2A clustered histone 15)
- PGK2 (phosphoglycerate kinase 2)
- LMBRD2 (LMBR1 domain containing 2)
- CSTF3 (cleavage stimulation factor subunit 3)
- SP2 (Sp2 transcription factor)
- FAM110D (family with sequence similarity 110 member D)
- GOLGA2 (golgin A2)
- CCDC138 (coiled-coil domain containing 138)
- OSBPL5 (oxysterol binding protein like 5)
- CLK4 (CDC like kinase 4)
- RTCB (RNA 2',3'-cyclic phosphate and 5'-OH ligase)
- PCDHAC1 (protocadherin alpha subfamily C, 1)
- TVP23B (trans-golgi network vesicle protein 23 homolog B)
- ZNF865 (zinc finger protein 865)
- SCML4 (Scm polycomb group protein like 4)
- VWC2 (von Willebrand factor C domain containing 2)
- NCOA3 (nuclear receptor coactivator 3)
- HEG1 (heart development protein with EGF like domains 1)
- RECQL4 (RecQ like helicase 4)
- RAB33A (RAB33A, member RAS oncogene family)
- GTPBP1 (GTP binding protein 1)
- ZKSCAN1 (zinc finger with KRAB and SCAN domains 1)
- ARMC10 (armadillo repeat containing 10)
